Organism: Arabidopsis thaliana
Source: Gene Ontology annotations
Aspect: biological process
Evidence codes: IBA biological aspect of ancestor; IDA direct assay; IEA electronic annotation; IGI genetic interaction; IMP mutant phenotype

Genes annotated directly (50):
- ALA3 (aminophospholipid ATPase 3): acts upstream of or within, IMP PMID:35861414
- AT1G15330 (Cystathionine beta-synthase (CBS) protein): acts upstream of or within, IMP PMID:21533063
- AT1G31450 (Eukaryotic aspartyl protease family protein): acts upstream of or within, IGI with AT2G35615 PMID:33790463
- AT1G60420 (DC1 domain-containing protein): acts upstream of or within, IMP PMID:19714218
- AT1G65240 (Eukaryotic aspartyl protease family protein): involved in, IMP PMID:27872247
- AT2G32788 (uncharacterized protein): involved in, IMP PMID:35050671; IBA
- AT2G35615 (Eukaryotic aspartyl protease family protein): acts upstream of or within, IGI with AT1G31450 PMID:33790463
- AT3G02810 (Protein kinase superfamily protein): acts upstream of or within, IGI with AT5G16500 PMID:23684977
- AT4G08850 (Leucine-rich repeat receptor-like protein kinase family protein): acts upstream of or within, IGI with AT4G08850, AT4G28650, LURE1.2 PMID:26863186
- AT4G08869 (Putative membrane lipoprotein): acts upstream of or within, IDA PMID:31147494
- AT4G08875 (Putative membrane lipoprotein): acts upstream of or within, IDA PMID:31147494
- AT4G28650 (Leucine-rich repeat transmembrane protein kinase family protein): acts upstream of or within, IGI with AT4G08850, AT4G28650, LURE1.2 PMID:26863186
- AT5G14850 (Alg9-like mannosyltransferase family): acts upstream of or within, IMP PMID:24963069
- AT5G16500 (Protein kinase superfamily protein): acts upstream of or within, IGI with AT3G02810 PMID:23684977
- AT5G36260 (Eukaryotic aspartyl protease family protein): involved in, IMP PMID:27872247
- AT5G45840 (Leucine-rich repeat protein kinase family protein): acts upstream of or within, IGI with AT4G08850, AT4G28650, LURE1.2 PMID:26863186
- AT5G59700 (Protein kinase superfamily protein): involved in, IMP PMID:31867824
- CBSX4 (Cystathionine beta-synthase (CBS) family protein): acts upstream of or within, IMP PMID:21533063
- CHX21 (cation/H+ exchanger 21): acts upstream of or within, IGI with CHX23 PMID:21239645
- CHX23 (cation/H+ exchanger 23): acts upstream of or within, IGI with CHX21 PMID:21239645
- COBL10 (COBRA-like protein 10 precursor): involved in, IMP PMID:23384085; IMP PMID:24963069; IMP PMID:27872247
- COBL11 (COBRA-like protein 11 precursor): involved in, IMP PMID:23384085
- GEX3 (gamete-expressed 3): acts upstream of or within, IMP PMID:19825564 | involved in, IBA
- HAP2 (hapless 2): acts upstream of or within, IMP PMID:17079265
- HERK1 (hercules receptor kinase 1): involved in, IMP PMID:31867824
- IPK2a (inositol polyphosphate kinase 2 alpha): acts upstream of or within, IGI with IPK2BETA PMID:25846941 | involved in, IEA
- IPK2BETA (inositol polyphosphate kinase 2 beta): acts upstream of or within, IGI with IPK2a PMID:25846941 | involved in, IEA
- LARP6c (RNA-binding protein): acts upstream of or within, IMP PMID:34124761
- LRE (lorelei): acts upstream of or within, IMP PMID:19028964 | involved in, IBA
- LURE1.1 (Putative membrane lipoprotein): acts upstream of or within, IDA PMID:23271953; IMP PMID:23271953
- LURE1.2 (Putative membrane lipoprotein): acts upstream of or within, IDA PMID:23271953; IMP PMID:23271953; IGI with AT4G08850, AT4G28650, LURE1.2 PMID:26863186 | involved in, IMP PMID:29109411
- LURE1.3 (Putative membrane lipoprotein): acts upstream of or within, IDA PMID:23271953; IMP PMID:23271953
- LURE1.4 (Putative membrane lipoprotein): acts upstream of or within, IDA PMID:23271953; IMP PMID:23271953
- MAA3 (P-loop containing nucleoside triphosphate hydrolases superfamily protein): acts upstream of or within, IMP PMID:11003848
- MAGO (mago nashi family protein): acts upstream of or within, IMP PMID:15514068
- MEE14 (maternal effect embryo arrest 14): acts upstream of or within, IMP PMID:26462908 | involved in, IEA
- MLO5 (Seven transmembrane MLO family protein): acts upstream of or within, IGI with MLO9 PMID:32055051
- MLO9 (Seven transmembrane MLO family protein): acts upstream of or within, IGI with MLO9 PMID:32055051
- MPK3 (mitogen-activated protein kinase 3): acts upstream of or within, IGI with MPK6 PMID:24717717
- MPK4 (MAP kinase 4): acts upstream of or within, IMP PMID:35365652
- MPK6 (MAP kinase 6): acts upstream of or within, IGI with MPK3 PMID:24717717
- MYB98 (myb domain protein 98): acts upstream of or within, IMP PMID:16214903 | involved in, IMP PMID:17937500; IMP PMID:23093426
- PGSIP6 (plant glycogenin-like starch initiation protein 6): involved in, IMP PMID:27643972
- POD1 (POLLEN DEFECTIVE IN GUIDANCE-like protein): acts upstream of or within, IMP PMID:21954464
- POP2 (Pyridoxal phosphate (PLP)-dependent transferases superfamily protein): acts upstream of or within, IMP PMID:12859897
- PRK6 (Leucine-rich repeat protein kinase family protein): acts upstream of or within, IMP PMID:26961657 | involved in, IMP PMID:29109411; IBA
- RGTB1 (RAB geranylgeranyl transferase beta subunit 1): acts upstream of or within, IMP PMID:34360673
- SIZ1 (DNA-binding protein with MIZ/SP-RING zinc finger, PHD-finger and SAP domain-containing protein): acts upstream of or within, IMP PMID:22253727
- TFIIB (transcription factor IIB): acts upstream of or within, IMP PMID:23547107
- XPL1 (S-adenosyl-L-methionine-dependent methyltransferases superfamily protein): acts upstream of or within, IMP PMID:19714218

Genes annotated directly: involved in, IBA (4):
- PRK3 (Leucine-rich repeat protein kinase family protein)
- RALFL9 (ralf-like 9)
- RALFL15 (RALF-like 15)
- RALFL8 (ralf-like 8)

GO term: pollen tube guidance
The process in which the growth of pollen tube is directed towards the female gametophyte.
Identifier: GO:0010183
Parent terms: is a positive chemotaxis; part of pollen tube development
